Organism: Rattus norvegicus
Source: miRDB v6.0
Method: targets predicted by MirTarget, scored from 50 to 100; a score above 80 is most likely real

Predicted targets, score 80 to 90 (40):
Wdr26, Pa2g4, Scara3, Faf2, Lrch1, Hk1, Cyb561, Gstcd, Trim16, Rsbn1, Ppard, Zmynd19, Tmem33, Ptpn2, Hars1, Pgm1, Arl3, Mau2, Lrp6, Hif1a, Tceal5, Zfp36l2, Sin3a, Dlg3, Dph3,
Nnat, Palm2akap2, Mapk6, Gkap1, Duoxa1, Sorbs2, Sfswap, Atp2a2, Reep6, Plppr4, Nlrx1, Adarb1, Slc7a1, Ciita, Nfat5

Predicted targets, score 90 to 100 (10):
- Fosl1 (FOS like 1, AP-1 transcription factor subunit)
- Glyatl1 (glycine-N-acyltransferase-like 1)
- Hectd2 (HECT domain E3 ubiquitin protein ligase 2)
- Neurod1 (neuronal differentiation 1)
- Nol4 (nucleolar protein 4)
- Pacsin2 (protein kinase C and casein kinase substrate in neurons 2)
- Pak1 (p21 (RAC1) activated kinase 1)
- S100a5 (S100 calcium binding protein A5)
- Tgif2 (TGFB-induced factor homeobox 2)
- Zic2 (Zic family zinc finger 2)

Transcript models since retired from RefSeq, score 80 or more (1):
NM_170788

microRNA: rno-miR-3575
